# mitochondrial ribosome binding

Organism: Aspergillus nidulans FGSC A4
Source: Gene Ontology annotations
Aspect: molecular function
Evidence codes: IBA biological aspect of ancestor; IEA electronic annotation

Binding to a mitochondrial ribosome.

Genes annotated directly (1):
- guf1: enables, IBA; IEA

Identifier: GO:0097177
Parent terms: is a ribosome binding
